# estrogen-receptor positive breast cancer

Organism: Homo sapiens
Source: Harmonizome dataset DISEASES Text-mining Gene-Disease Association Evidence Scores
Set type: disease
Association: gene-disease associations from automated text-mining of biomedical literature
Measurement: association by text-mining

Genes (158):
ESR1, CYP2D7, CYP2D6, FBXL3, GPR152, HSD17B14, PRELID3B, PGR, RAB31, SLC39A7, TMEM14A, ERBB2, SLC6A14, YPEL3, HOXB13, AGPAT5, DHRS4, TRAM2, NCKAP1, LAMTOR3, CCND1, AMMECR1, NAA15, CUEDC2, PTTG1IP,
SPHK1, MREG, EGFR, FGFR2, TFF1, RNF146, PIK3CA, STS, PEF1, CENPA, ATP5F1E, CTSD, PXT1, SULT1A2, ATP6V0C, SAFB, CCT2, FKBP8, PTPRR, IGF1, PSG5, NDUFC2, IGF1R, GREB1, DUSP2,
RAB18, MTOR, IFIT3, HEATR6, HSPB8, KDM5B, PRCP, NEU1, NUP88, FOXA1, CASP7, PDZK1, API5, CTSZ, SLC39A8, IFIT2, TOX3, CYP3A4, MAP4K4, STC2, SLC39A6, NAT1, PRMT2, FGF17, CYP19A1,
SIAH2, CHD1, STAT5B, PNN, NR2F1, ESRRG, AKT1, UGT2B15, TP53, USP1, LUM, ELAVL1, CCN5, MIR26B, EIF4G2, CSE1L, SHBG, CYP4A11, CYP1B1, DUSP5, IRF9, KPNA2, ESR2, BTG2, ZYX,
BCL2L1, PLOD2, SMAD3, PTGS2, SLC39A4, GSTO1, S1PR3, SET, PIK3CB, JUNB, KCNK2, OAS1, FBLN1, HRK, IGFBP3, MUL1, EGLN2, PDPK1, BIK, MYB, TGFB1, HPGD, HDAC1, SULT1E1, PPARGC1B,
KIF11, GPER1, UGT2B7, NRG1, AGR2, CYP1A1, HDAC6, IGFBP6, EGLN3, CUL1, CASP10, CASP9, MKI67, ARSH, GATA3, TFF2, AURKA, ASPN, BAX, B3GAT2, MAPK6, DAXX, TSKU, SULT1A1, UGT1A8,
HSD17B1P1, SLC7A11, UGT1A4, TGFBR2, S100A7, TIAL1, PEPD, MRPS30
